# SLC9B1

Organism: Homo sapiens
Source: Harmonizome dataset Pathway Commons Protein-Protein Interactions
Set type: interacting protein
Association: protein-protein associations from low-throughput or high-throughput protein-protein interaction data
Measurement: association by data aggregation

solute carrier family 9, subfamily B (NHA1, cation proton antiporter 1), member 1. The protein encoded by this gene is a sodium/hydrogen exchanger and transmembrane protein. Highly conserved orthologs of this gene have been found in other mammalian species. The expression of this gene may be limited to testis. Multiple transcript variants encoding different isoforms have been found for this gene. [provided by RefSeq, Jul 2010] (NCBI Entrez Gene Database, 150159)

Genes (13):
DLG4 GRIN2D CAMK2A GRIN1 GRIN2B GRIN2C CAMK2D GRIN2A ACTN2 CAMK2B CAMK2G NEFL AKAP9

Link: http://www.ncbi.nlm.nih.gov/gene/150159
